# abnormal intraepithelial T cell morphology

Organism: Mus musculus
Source: Mouse Genome Informatics, Mammalian Phenotype annotations of single-gene genotypes

any structural anomaly of a T cell present in columnar epithelia such as in the gastrointestinal tract; intraepithelial T cells often have distinct developmental pathways and activation requirements

Genes whose perturbation gives this phenotype (4):
- Cd247 (CD247 antigen): Cd247<tm1Mal>/Cd247<tm1Mal> PMID:8223444
- Foxp3 (forkhead box P3): Foxp3<tm5.2Ayr>/Foxp3<tm5.2Ayr> PMID:20072126
- Lck (lck proto-oncogene, Src family tyrosine kinase): Lck<tm1Mak>/Lck<tm1Mak> PMID:9725213
- Ptprc (protein tyrosine phosphatase receptor type C): Ptprc<tm1Mak>/Ptprc<tm1Mak> PMID:9725213

Further genes annotated to more specific terms (22):
- Abcb1a (ATP-binding cassette, sub-family B member 1A)
- B2m (beta-2 microglobulin)
- Btnl1 (butyrophilin-like 1)
- Btnl6 (butyrophilin-like 6)
- Ccl25 (C-C motif chemokine ligand 25)
- Ccr10 (C-C motif chemokine receptor 10)
- Ccr6 (C-C motif chemokine receptor 6)
- Ccr9 (C-C motif chemokine receptor 9)
- Gpr18 (G protein-coupled receptor 18)
- Ighm (immunoglobulin heavy constant mu)
- Ikzf1 (IKAROS family zinc finger 1)
- Il15 (interleukin 15)
- Il15ra (interleukin 15 receptor, alpha chain)
- Il2 (interleukin 2)
- Il2rg (interleukin 2 receptor, gamma chain)
- Mirc14
- Pigr (polymeric immunoglobulin receptor)
- Rc3h1 (RING CCCH (C3H) domains 1)
- Rorc (RAR-related orphan receptor gamma)
- Tcra (T cell receptor alpha chain)
- Tcrd-V1 (T cell receptor delta, variable 1)
- Tnf (tumor necrosis factor)

Identifier: MP:0008894
Synonyms: abnormal IEL morphology; abnormal intraepithelial lymphocyte morphology; abnormal intraepithelial T lymphocyte morphology; abnormal intraepithelial T-cell morphology; abnormal intraepithelial T-lymphocyte morphology
Parent terms: is a abnormal T cell morphology
Child terms with annotated genes: abnormal gamma-delta intraepithelial T cell morphology (18); abnormal alpha-beta intraepithelial T cell morphology (13); abnormal intraepithelial T cell number (20)
